Organism: Mus musculus
Source: miEAA, GO Annotations indirect mature

microRNAs (18):
mmu-let-7b-5p mmu-miR-129-5p mmu-miR-15a-5p mmu-miR-1930-5p mmu-miR-1952 mmu-miR-200b-3p mmu-miR-200c-3p mmu-miR-201-5p mmu-miR-204-5p mmu-miR-211-5p mmu-miR-223-3p mmu-miR-24-3p mmu-miR-3059-5p mmu-miR-343 mmu-miR-369-3p mmu-miR-429-3p mmu-miR-686 mmu-miR-9-5p

microRNA set: lipid glycosylation (GO:0030259)
